agammaglobulinemia 10
Xenopus laevis, Alliance of Genome Resources disease annotations

An agammaglobulinemia that is characterized by early-childhood onset of recurrent viral and bacterial infections affecting various organ systems, particularly the sinopulmonary system, and that has material basis in heterozygous mutation in the SPI1 gene on chromosome 11p11.

Identifier: DOID:0081142
Synonyms: agammaglobulinemia 10, autosomal dominant; agammaglobulinemia, autosomal dominant, due to SPI1 defect; AGM10
Parent terms: is a autosomal dominant disease; is a agammaglobulinemia
Evidence codes: IEA electronic annotation

Associated genes (2):
- spi1.S (Spi-1 proto-oncogene S homeolog): implicated via orthology, IEA based on SPI1 (Hsa)
- spi1.L (Spi-1 proto-oncogene L homeolog): implicated via orthology, IEA based on SPI1 (Hsa)
